Set: chondroitin sulfate proteoglycan metabolic process (GO:0050654)
Species: Caenorhabditis elegans
Database: WormEnrichr library GO Biological Process AutoRIF Predicted zscore
Set type: genes predicted for the term from their co-expression with genes already linked to it

Genes (200):
abi-1, acly-2, acs-13, acs-19, acs-4, B0432.8, bath-40, C01F1.6, C06A1.4, C14B1.7, C17H12.2, C27D9.1, C50E3.5, car-1, cbd-1, cdc-48.1, cdc-48.2, ced-3, cept-2, cey-2, cey-3, cgh-1, chs-1, clk-2, cpar-1,
cpb-3, cpg-1, cpg-2, cpg-3, cpn-1, cul-3, cye-1, cyld-1, cyp-31A2, cyp-31A3, cyp-31A5, D1044.6, dab-1, dagl-2, daz-1, deps-1, dgtr-1, dpf-5, dro-1, E02H9.7, efa-6, egg-1, egg-2, egg-3, egg-4,
egg-5, egg-6, elli-1, ent-5, F12E12.6, F31F6.1, F31F6.2, F31F6.3, F43D2.2, F44E7.4, F54D11.3, F54E12.2, F55A11.7, F56C9.6, gfat-1, gfat-2, gla-3, gld-1, gld-4, gldi-2, gldi-5, glh-2, gln-5, glp-1, gyg-2,
H05L14.2, him-6, hpo-40, hrde-1, hrpk-1, hxk-1, ife-3, ima-1, ima-2, inpp-4B, K04C1.5, K09D9.12, K11H3.4, K11H3.8, K12D12.5, kars-1, kca-1, klc-1, lin-41, lotr-1, maph-1.2, marc-3, memi-1, memi-2, memi-3,
mex-1, mex-5, mip-1, mip-2, mre-11, mrp-4, mrp-7, msh-6, nefr-1, nemp-1, nos-1, npp-14, npp-9, ntl-2.2, oma-2, oops-1, orc-1, par-3, par-4, parp-1, perm-1, pipp-4P, plk-3, pod-1, ppm-1.A,
ptc-1, ptr-2, puf-10, puf-11, puf-3, puf-5, puf-8, pup-2, pygl-1, R04D3.3, R07B7.2, R10H10.7, R119.1, rev-3, rga-3, rme-2, rml-1, rnp-8, rpl-11.1, rpn-1, rskn-1, scav-2, sep-1, skpo-1, slmp-1,
sqv-1, sqv-2, sqv-4, sqv-5, T01C3.3, T04A8.7, T05H10.1, T07C4.3, T10C6.7, T19B4.5, T21B10.3, T23H2.3, T24D1.3, tbcd-1, tcc-1, tdc-1, uba-1, ubxn-3, ubxn-6, usip-1, usp-4, vha-7, vit-3, vit-4, vit-5,
vit-6, vps-35, W06B4.1, W08F4.3, wago-1, wago-4, wdr-5.3, wee-1.3, xnd-1, Y102A5C.5, Y41D4B.4, Y43E12A.3, Y53C12A.11, Y54G11A.1, Y56A3A.16, Y57A10A.31, Y59A8B.21, Y65A5A.2, Y75B12B.1, zim-3, ZK637.6, ztf-20, zwl-1, zyg-11, zyg-9
